# ZNF107 (zinc finger protein 107)

Organism: Homo sapiens
Source: ChEA3, ARCHS4 co-expression library
Content: the 300 genes whose expression follows the factor's most closely across public RNA-seq samples

Co-expressed genes (300):
HELLS ZNF92 TMPO ALDH7A1P3 N4BP2 BLK NIBAN3 PAX5 BRCA2 TMEM131L FAM111B TERF1 SRSF10 RIF1 ZNF808 RUBCNL HMGB1 ATAD5 GEN1 NUCB1 BLM DNA2 CD151 L1TD1 SDF4
FCRLA IRAG2 ZGRF1 ZNF253 MMS22L BCLAF1 TFDP2 CDC42BPB SMG1 RHOC FCRL1 MSH6 ZNF100 SINHCAF ICE2 LEF1 SRSF3 G3BP1 TOPBP1 DCP2 MSH2 UHRF1 KIF11 NIBAN2 FCRL5
CD19 CBX5 ZNF207 DVL1 ZNF431 HNRNPH1 KIF20B MGAT4B GIPC1 CAPNS1 CTDSPL2 CRIPTO TMED9 TSPAN4 POLR3G NUP50 DAB2IP BCL2 CD79A FUBP1 MAP7D1 ATP6V0C CD81 U2SURP IKZF1
TTF2 USP44 SMC6 STIL NFE2L1 RRAS CLTB GRINA ZNF480 CD79B ZNF93 NASP TRA2B KIF1C ZNF680 TIMP2 LAMB2 CHD1 RAB11FIP5 PDE7A DBF4 PLOD1 P4HB ZNF850 LAMP1
ZNF358 GINS1 MYO1C MPTX1 WDHD1 IKZF2 CPSF2 OR2V2 TCERG1 ZNF736 EIF4E CYB5R3 CCDC14 CENPU ARID1B ATM MXRA7 GNA11 TMEM184B CHEK1 PRPF40A MCM10 HNRNPU PLXNB2 ARID2
PAICS NANOG MPHOSPH9 RAB5C SF3B1 CAVIN1 JMJD1C KIF15 DNAJC5 ZNF43 HNRNPA1 CREB1 APP ATP2A3 OR4T1P MAP3K1 RALGPS2 AASS TOLLIP SMCHD1 MIS18BP1 ZNF678 LBR MDM4 ZNF121
MCM8 RESF1 QSER1 PRKACA SLC16A1 EHD2 XRCC2 SRP9 PDLIM7 TAX1BP3 BCL2L2 ASPM TPR BCAR1 FCRL2 ZFP42 SRSF6 CEP170B CTIF CDC42EP1 RTL8C DCAF16 BPTF ANP32E ZNF681
SYDE2 VRK1 PSIP1 MGA AEBP2 DNAJB2 POLQ AP2S1 RAB1B TIGD1 ALG10B PPP6R3 PHIP HAUS1 SORBS3 TSPAN9 GPC1 ACTN1 BARD1 BSG SKA3 MYB ZBTB44 CLSTN1 TRIM59
CNTRL CIITA RCSD1 MRPL42 SHPRH PIP5K1C MTCO1P29 NAE1 USP34 BUB1B VASH2 SLC16A3 ACADVL SLC38A1 CNOT12 ESCO1 ZNF101 SMC4 NUDT21 CRTAP XRCC5 TMX1 UBR5 FKBP10 CDCA7L
CSRP1 TOM1L2 AP2M1 SMG1P1 PTPA MAP4 PHC3 ZNF708 ZCCHC7 PCM1 NHERF2 VPS13B E2F5 SLC12A4 E2F8 MYDGF RO60 NBL1 TRIM8 CCDC138 DMTF1 ATP6AP1 MDN1 FAM76A ZNF675
GPX4 CLEC17A FLOT1 NDST1 DTL REV3L GVINP1 BRWD1 AQR STRBP ZBTB47 NAA15 ZNF254 PPAT SKIL SKA1 PINK1 HELB ZBTB37 STK4 NUFIP2 TMBIM1 JADE1 TPD52L2 TRBV6-6
CAPN2 QTRT2 VAT1 ITGB5 GPBP1 HAUS6 MTCH1 SMC2 CALM3 MINK1 KANSL1 MGLL BRIP1 INF2 ZNF724 PUS7L NUP155 ANKRD18CP XPO1 CPSF6 SUV39H2 PLK4 SYDE1 KMT2C SH3GL1
